# hypobranchial artery

Organism: Danio rerio
Source: Alliance of Genome Resources curated wild-type expression
Aspect: zebrafish anatomy

A pair of HA are connect one to each AA1. They run rostromedially until at the extreme rostro-ventral midline the two vessels merge and then run straight caudally along the ventral midline until they reach the cranial end of the ventral aorta (VA). There, the single HA passes just dorsal to the rostral end of the VA and then immediately splits again into a pair of HA. The paired HA continue caudally just to either side of the ventral midline. The HA provide blood supply to the ventral branchial region and the heart.

Genes expressed here (5):
- ahr2 (aryl hydrocarbon receptor 2): (Larval:Protruding-mouth, RNA in situ) PMID:12151636; (Larval:Day 4, RNA in situ) PMID:12151636
- aqp8a.1 (aquaporin 8a, tandem duplicate 1): (Larval:Days 7-13, RNA in situ) PMID:27264560; (Larval:Protruding-mouth, RNA in situ) PMID:27264560; 1 more
- arnt2 (aryl hydrocarbon receptor nuclear translocator 2): (Larval:Day 4, RNA in situ) PMID:12151636
- gja5a (gap junction protein, alpha 5a): (Larval:Day 4, RNA in situ) PMID:14704230
- kdrl (kinase insert domain receptor like): (Larval:Day 4, RNA in situ) PMID:12011329

Identifier: ZFA:0000673
Synonyms: HA
Parent terms: is a anatomical entity; is a artery
